# PD229488

Organism: Homo sapiens
Source: Probes & Drugs

Targets (6):
- ALDH1A1 (aldehyde dehydrogenase 1 family member A1): biochemical pActivity 4.4
- IMPA1 (inositol monophosphatase 1): biochemical pActivity 4.85
- KMT2A (lysine methyltransferase 2A): biochemical pActivity 5.0
- MAPT (microtubule associated protein tau): biochemical pActivity 5.12
- MEN1 (menin 1): biochemical pActivity 5.0
- NPSR1 (neuropeptide S receptor 1): biochemical pActivity 7.7
